Abnormal Left Subclavian Artery Morphology MP:0010488
Mus musculus, Enrichr library MGI Mammalian Phenotype Level 4 2024

Set type: genes associated with a phenotype
Resource: http://www.informatics.jax.org/

Genes (10):
Plxnd1, Mgrn1, Amn, Qsox1, Rere, Vangl2, Ermp1, Pdgfrb, Prdm1, Aldh1a2
